# stress-induced childhood-onset neurodegeneration with variable ataxia and seizures

Organism: Rattus norvegicus
Source: Alliance of Genome Resources disease annotations
Evidence codes: IEA electronic annotation

A neurodegenerative disease characterized by variable ataxia and seizures, has material basis in homozygous mutation in the ADPRHL2 gene on chromosome 1p34, and has symptom seizures, muscle weakness, giat ataxia, impaired speech, hearing loss, and cerebellar atrophy.

Associated genes (2):
- Adprs (ADP-ribosylserine hydrolase): implicated via orthology, IEA based on ADPRS (Hsa)
- Parg (poly (ADP-ribose) glycohydrolase): implicated via orthology, IEA based on Parg (Dme)

Identifier: DOID:0070352
Synonyms: ADPRHL2-RELATED DISORDER; ADPRS-RELATED CONDITION; CONDSIAS; NEURODEGENERATION, CHILDHOOD-ONSET, STRESS-INDUCED, WITH VARIABLE ATAXIA AND SEIZURES
Parent terms: is a autosomal recessive disease; is a neurodegenerative disease; is a epilepsy; is a Ataxia
